Organism: Canis lupus familiaris
Source: Gene Ontology annotations
Aspect: biological process
Further genes annotated only to more specific terms: 997
Evidence codes: IEA electronic annotation

Genes annotated directly: involved in, IEA (4):
- CARTPT (CART prepropeptide)
- HTR6 (5-hydroxytryptamine receptor 6)
- ERBB4 (erb-b2 receptor tyrosine kinase 4)
- FGFR4 (fibroblast growth factor receptor 4)

GO term: positive regulation of cell communication
Any process that increases the frequency, rate or extent of cell communication. Cell communication is the process that mediates interactions between a cell and its surroundings. Encompasses interactions such as signaling or attachment between one cell and another cell, between a cell and an extracellular matrix, or between a cell and any other aspect of its environment.
Identifier: GO:0010647
Parent terms: is a regulation of cell communication; is a positive regulation of cellular process
Regulates: positively regulates cell communication
Child terms with annotated genes: positive regulation of signal transduction (913); positive regulation of cell communication by electrical coupling (1); positive regulation of hormone secretion (48); positive regulation of synaptic transmission (60); positive regulation of transmission of nerve impulse (3); positive regulation of Wnt protein secretion (2)
